Relations of Homo sapiens TMEM196 in MSigDB transcription factor motif sets, through Pathway Commons

TMEM196 has its expression controlled by AR; ESRRA; FOXO4; GATA1; GATA2; GATA3; LEF1; LMO2; SRY; ZIC2.